Gene list: mitochondrion organization (GO:0007005)
Species: Caenorhabditis elegans
Database: WormEnrichr library GO Biological Process AutoRIF
Set type: genes linked to the term through PubMed papers that mention both

Genes (10):
htp-1 sun-1 hsf-1 plk-2 atad-3 gpd-3 glod-4 daf-2 K07C5.2 spd-3
